Organism: Mus musculus
Source: Alliance of Genome Resources disease annotations
Evidence codes: IEA electronic annotation

Associated genes (6):
- Ncf1 (neutrophil cytosolic factor 1): implicated via orthology, IEA based on NCF1 (Hsa)
- Tlr9 (toll-like receptor 9): marker via orthology, IEA based on TLR9 (Hsa)
- Cyba (cytochrome b-245, alpha polypeptide): implicated via orthology, IEA based on CYBA (Hsa), cyba (Dre)
- Tlr5 (toll-like receptor 5): marker via orthology, IEA based on TLR5 (Hsa)
- Cybb (cytochrome b-245, beta polypeptide): implicated via orthology, IEA based on CYBB (Hsa)
- Ifng (interferon gamma): implicated via orthology, IEA based on IFNG (Hsa)

Further genes annotated to more specific terms (5):
Cybc1, Ncf2, Rag1, Rag2, Ncf4

Disease: chronic granulomatous disease
A phagocyte bactericidal dysfunction characterized by an inability to resist repeated infectious diseases and a tendency to develop chronic inflammation. Life-threatening recurrent fungal and bacterial infections affecting the skin, lungs, liver, lymph nodes, and bones may occur along with swollen areas of inflamed tissues known as granulomas that can be widely distributed.
Identifier: DOID:3265
Synonyms: autosomal recessive chronic granulomatous disease; Bridges-Good syndrome; CGD; chronic granulomatous diseases; congenital dysphagocytosis; Quie syndrome
Parent terms: is a phagocyte bactericidal dysfunction
Child terms with annotated genes: autosomal recessive chronic granulomatous disease 2 (1); autosomal recessive chronic granulomatous disease 1 (1); autosomal recessive chronic granulomatous disease 4 (1); autosomal recessive chronic granulomatous disease 3 (1); X-linked chronic granulomatous disease (1); autosomal recessive chronic granulomatous disease 5 (1); combined cellular and humoral immune defects with granulomas (2)
